Set: osteoporotic
Species: Homo sapiens
Database: Harmonizome dataset GeneRIF Biological Term Annotations
Set type: biological term
Association: gene-biological term associations from literature-supported statements describing functions of genes
Measurement: association by literature curation

Genes (42):
- APOE (apolipoprotein E)
- FABP3 (fatty acid binding protein 3)
- IL1A (interleukin 1 alpha)
- NR1D1 (nuclear receptor subfamily 1 group D member 1)
- CYP19A1 (cytochrome P450 family 19 subfamily A member 1)
- SP1 (Sp1 transcription factor)
- SPTBN1 (spectrin beta, non-erythrocytic 1)
- COMT (catechol-O-methyltransferase)
- THRA (thyroid hormone receptor alpha)
- COL1A2 (collagen type I alpha 2 chain)
- HSD11B1 (hydroxysteroid 11-beta dehydrogenase 1)
- TNFSF11 (TNF superfamily member 11)
- BMP2 (bone morphogenetic protein 2)
- LRP6 (LDL receptor related protein 6)
- PIR (pirin)
- TNFRSF11B (TNF receptor superfamily member 11b)
- FDPS (farnesyl diphosphate synthase)
- LEP (leptin)
- PLS3 (plastin 3)
- MTHFR (methylenetetrahydrofolate reductase)
- EDN1 (endothelin 1)
- BMP7 (bone morphogenetic protein 7)
- SHBG (sex hormone binding globulin)
- SPP1 (secreted phosphoprotein 1)
- AR (androgen receptor)
- TIMP2 (TIMP metallopeptidase inhibitor 2)
- VEGFA (vascular endothelial growth factor A)
- IGF1 (insulin like growth factor 1)
- TGFB1 (transforming growth factor beta 1)
- LGR4 (leucine rich repeat containing G protein-coupled receptor 4)
- ADIPOQ (adiponectin, C1Q and collagen domain containing)
- TNFSF10 (TNF superfamily member 10)
- CALCA (calcitonin related polypeptide alpha)
- LRP5 (LDL receptor related protein 5)
- CER1 (cerberus 1, DAN family BMP antagonist)
- PON1 (paraoxonase 1)
- FGFR1 (fibroblast growth factor receptor 1)
- COL1A1 (collagen type I alpha 1 chain)
- DKK1 (dickkopf Wnt signaling pathway inhibitor 1)
- CELA3B (chymotrypsin like elastase 3B)
- VDR (vitamin D receptor)
- ESR1 (estrogen receptor 1)
